# spinal cord interneuron axon guidance

Organism: Mus musculus
Source: Gene Ontology annotations
Aspect: biological process
Evidence codes: IMP mutant phenotype

The process in which the migration of an axon growth cone of a spinal cord interneuron is directed to a specific target site in response to a combination of attractive and repulsive cues. A spinal cord interneuron is a CNS interneuron located in the spinal cord.

Genes annotated directly (1):
- Evx1 (even-skipped homeobox 1): acts upstream of or within, IMP (occurs in spinal cord ventral column) PMID:11239430

Further genes annotated to more specific terms (1):
- Lhx9 (LIM homeobox protein 9)

Identifier: GO:0097377
Parent terms: is a interneuron axon guidance
Child terms with annotated genes: dorsal spinal cord interneuron axon guidance (1)
